Organism: Gallus gallus
Source: Gene Ontology annotations
Aspect: molecular function
Evidence codes: IBA biological aspect of ancestor

Genes annotated directly (2):
- PDS5A: enables, IBA
- PDS5B: enables, IBA

GO term: cohesin unloader activity
Facilitating a conformational change to unload a cohesin complex from sister chromatids.
Identifier: GO:0140670
Synonyms: cohesin unloading activity
Parent terms: is a catalytic activity, acting on DNA
